Organism: Xenopus laevis
Source: Gene Ontology annotations
Aspect: biological process
Evidence codes: ISS sequence or structural similarity

Genes annotated directly (1):
- c3.L (complement C3 L homeolog): acts upstream of or within, ISS

GO term: complement activation, alternative pathway
Any process involved in the activation of any of the steps of the alternative pathway of the complement cascade which allows for the direct killing of microbes and the regulation of other immune processes.
Identifier: GO:0006957
Synonyms: complement cascade, alternative pathway
Parent terms: is a complement activation; is a innate immune response
